Organism: Mus musculus
Source: miEAA, GO Annotations mature

microRNAs (1):
mmu-miR-328-3p

microRNA set: regulation of heart rate (GO:0002027)
